GO term: positive regulation of ruffle assembly
Species: Bos taurus
Database: Gene Ontology annotations
Description: Any process that activates or increases the frequency, rate or extent of ruffle assembly.
Identifier: GO:1900029
Synonyms: positive regulation of membrane ruffle formation; positive regulation of membrane ruffling; up regulation of membrane ruffle formation; up regulation of membrane ruffling
Parent terms: is a positive regulation of plasma membrane bounded cell projection assembly; is a regulation of ruffle assembly
Regulates: positively regulates ruffle assembly
Aspect: biological process
Evidence codes: IBA biological aspect of ancestor; IEA electronic annotation; ISS sequence or structural similarity

Genes annotated directly (2):
- EPS8L3 (EPS8 signaling adaptor L3): involved in, IBA
- DEF8 (differentially expressed in FDCP 8 homolog): involved in, ISS

Genes annotated directly: involved in, IEA (6):
EPS8L2, HRAS, COBL, NDEL1, TSLIG3A, PLEKHM1
